CCDC150 (Homo sapiens): relations recorded in curated interaction databases

CCDC150 interacts with CFAP161 (IntAct/BioGRID) [PMID 27173435]; EAF1 (IntAct/BioGRID) [PMID 32296183]; EFHC1 (IntAct/BioGRID) [PMID 27173435]; GOLGA2 (IntAct/BioGRID) [PMID 25416956, 32296183]; NUP62 (IntAct/BioGRID) [PMID 25416956]; NUTF2 (IntAct/BioGRID) [PMID 32296183]; PRC1 (BioGRID) [PMID 31586073]; PRPF18 (IntAct/BioGRID) [PMID 32296183]; PSMB5 (IntAct/BioGRID) [PMID 32296183]; RAD50 (IntAct/BioGRID) [PMID 27173435].